Organism: Homo sapiens
Source: miEAA, miRPathDB GO Biological process mature

microRNAs (1):
hsa-miR-4691-5p

microRNA set: renal vesicle induction
